Neurodegeneration with Ataxia and Late-Onset Optic Atrophy
Rattus norvegicus, Rat Genome Database disease ontology annotations

Identifier: DOID:9007959
Synonyms: NDAXOA
Parent terms: is a neurodegenerative disease; is a optic atrophy; is a Ataxia
Evidence codes: ISO sequence orthology

Genes annotated directly (1):
- Sdha (succinate dehydrogenase complex flavoprotein subunit A): ISO from OMIM; ISO from ClinVar PMID:10976639
